GO term: rRNA binding
Species: Drosophila melanogaster
Database: Gene Ontology annotations
Description: Binding to a ribosomal RNA.
Identifier: GO:0019843
Parent terms: is a RNA binding
Child terms with annotated genes: 5S rRNA binding (4); rRNA modification guide activity (4); rRNA primary transcript binding (3); large ribosomal subunit rRNA binding (8); small ribosomal subunit rRNA binding (4)
Aspect: molecular function
Evidence codes: IBA biological aspect of ancestor; IDA direct assay; IEA electronic annotation; ISS sequence or structural similarity; NAS non-traceable author statement

Genes annotated directly (6):
- CG15390 (uncharacterized protein): enables, ISS (has input mt:lrRNA)
- ath (athos): enables, IDA PMID:35413237
- CG4679 (uncharacterized protein): enables, IEA; ISS; IBA
- CG11583 (uncharacterized protein): enables, IEA; ISS
- ais (aramis): enables, IDA PMID:35413237
- pths (porthos): enables, IDA PMID:35413237

Genes annotated directly: enables, IBA (8):
- CG18178 (uncharacterized protein)
- CG3527 (uncharacterized protein)
- CG3735 (uncharacterized protein)
- CG7488 (uncharacterized protein)
- mRpS7 (mitochondrial ribosomal protein S7)
- RpS5a (Ribosomal protein S5a)
- RpS5b (Ribosomal protein S5b)
- vito (viriato)

Genes annotated directly: enables, IEA; IBA (4):
Non3 RpS9 ppan mRpL16

Genes annotated directly: enables, IEA (7):
CG4866, CG6712, RpL23A, mRpL20, mRpS6, RpL9, CG11920

Genes annotated directly: enables, ISS (4):
CG10628, CG3862, CG4553, CG4611

Complexes and other annotated entities (1):
- DNA-directed RNA polymerase I complex: enables, NAS PMID:33274328

Further genes annotated to more specific terms (20):
l(2)10685, CG4364, snoRNA:Psi28S-1153, Pop4, mRpL18, RpL12, CG17652, scaRNA:PsiU2-55, snoRNA:Me18S-C1968, CG5033, RpL23, mRpS18A, RpL5, CG1785, RpLP0, mRpL11, La, mTerf3, mRpS18C, scaRNA:PsiU1-6
